ZNF750 (zinc finger protein 750)
Homo sapiens, DoRothEA, low-confidence levels D and E

Confidence scale: A (highest, curated) to E (lowest, predicted from motifs or co-expression)

Confidence D, positive mode of regulation (495):
ABCA13, ABCB11, ABCC5, ABLIM1, ABLIM2, ABLIM3, AC006482.1, AC008697.1, AC011286.1, AC011288.2, AC017060.1, AC114765.2, ACOT7, ACSL3, ADGRA3, ADGRV1, ADORA2B, AFAP1, AFDN, AGAP1, AHCYL2, AHNAK, AK2, AKAP6, ALDH1A2,
AMOTL1, ANK3, ANKH, ANKS1B, ANO6, AOAH, AOPEP, APBB2, APP, ARHGAP15, ARHGAP25, ARHGAP26, ARHGAP32, ARHGEF10L, ARHGEF28, ARHGEF3, ARHGEF4, ARID1B, ARID5B, ASAP1, ASAP2, ATP8B1, AUTS2, BAIAP2, BCAR3,
BCL11A, BCR, BFSP1, BHLHE40, BMAL1, BMPER, BTC, C1orf21, CA12, CACNA1E, CAPN2, CAST, CASZ1, CCSER2, CD44, CD82, CDH22, CDK5RAP2, CDK6, CEMIP2, CHCHD6, CHD9, CHN2, CIC, CLVS1,
CLXN, CMTM4, CNIH1, COA1, COL16A1, COL21A1, COL22A1, COL28A1, CRACDL, CREB5, CRISPLD2, CRYBG1, CSGALNACT1, CSMD2, CTIF, CTNNBIP1, CTNND1, CUX1, CYRIB, DAAM1, DAB2IP, DAPK2, DENND2B, DGLUCY, DIO2,
DIRC3, DIS3L2, DLC1, DLG2, DLGAP4, DMD, DNM2, DOCK10, DOCK4, DOCK9, DSG1, DST, DTNB, DYSF, ECE1, EEF2K, EFNA5, EGFR, EGLN3, EHD1, EHF, ELL, EML1, EMX2OS, EPAS1,
EPB41L1, ERC1, ERGIC1, ERN1, ESR1, ESRRG, ETS1, ETV6, EVL, EXT1, FA2H, FARP1, FAT1, FBLN1, FBN2, FBXW11, FGFR2, FGGY, FHL2, FHOD3, FKBP1A, FLNB, FNDC3B, FOXN3, FOXO3,
FOXP1, FRMD4B, FRMD6, FRYL, FTO, G3BP2, GABBR2, GARNL3, GAS7, GATAD2A, GCLC, GFOD1, GLI3, GLIS3, GMDS, GNA12, GRAMD2B, GRB10, GRHL3, GRIK2, GRIP1, GSAP, GSE1, GSN, HDAC9,
HECW2, HERC3, HIVEP2, HK1, HM13, HRH1, HTRA1, IDE, IFRD1, IGF1R, IGF2R, IKZF2, IL1RAP, IMMP2L, INPP4B, IQSEC1, ITGB6, ITPR1, ITPR2, JADE1, KALRN, KANK1, KATNIP, KAZN, KCNK1,
KCNMA1, KCTD1, KCTD15, KDM2B, KDM4B, KDM4C, KIAA0930, KIAA1217, KIF1B, KLF9, KLHL29, LAMB1, LARGE1, LHFPL2, LIMCH1, LIMD1, LINC, LINC00504, LINC00511, LINC00578, LINC00598, LINC01269, LINC01376, LINC01411, LINC01449,
LINC01470, LINC01588, LINC01713, LINC01907, LINC02130, LINC02205, LIPA, LITAF, LMO7, LNX1, LPP, LRMDA, LRRFIP1, LSAMP, LTBP1, LYPD6B, MACF1, MACROD2, MAD1L1, MAEA, MAGI1, MAML3, MAOA, MAP3K13, MAP3K20,
MAP4K4, MAPK10, MAPKBP1, MARCO, MAST4, MB21D2, MBOAT2, MCC, ME3, MECOM, MED15, MICAL3, MIPEP, MIR100HG, MIR3681HG, MME, MPRIP, MRTFA, MSI2, MSN, MTCL1, MTCL2, MTHFD1L, MTHFD2L, MTSS1,
MYLK, MYO18A, MYO1B, MYO1D, MYO1E, MYOF, MYRFL, NAALADL2, NABP1, NAV2, NCOR2, NDST1, NECTIN1, NEDD4L, NEDD9, NEK10, NFATC2, NFIA, NFIB, NHSL1, NIBAN2, NLRC5, NPAS2, NPAS3, NRCAM,
NRP2, NRXN1, NTM, OFCC1, OSBPL10, OSBPL3, OSBPL6, P3H2, PACS1, PACSIN2, PAG1, PALM2AKAP2, PAPPA, PARD3, PARD3B, PARVA, PAWR, PBX1, PCAT1, PDE1C, PDE4D, PDGFB, PDGFC, PDLIM1, PDLIM5,
PDXK, PFKFB3, PFKP, PHLDB2, PIK3C2G, PKP1, PLB1, PLCB4, PLD1, PLEC, PLEKHA7, PLEKHG1, PLEKHG3, PLLP, PLXNA2, POR, POU2F3, PPFIBP2, PRDM11, PRDM2, PRKAG2, PRKCE, PRKCH, PRKG1, PRLR,
PRPF31, PRR5, PRR5L, PSD3, PTK2B, PTK7, PTPRD, PTPRF, PTPRU, PVT1, PXDN, QTMAN, RABGAP1L, RAD51B, RALGDS, RALGPS1, RAPGEF1, RAPGEF4, RASAL2, RBM47, RBMS3, RBPJ, RERE, RGS3, RIN3,
ROBO1, RP1, RPS6KA2, RREB1, RTN4, RUNX1, SAMD4A, SASH1, SCMH1, SEC14L1, SEM1, SEMA3A, SEMA3C, SEMA4B, SEMA5B, SEMA6D, SERPINB2, SH3PXD2A, SH3PXD2B, SH3RF2, SIPA1L1, SLC22A23, SLC25A13, SLC2A9, SLC35D4,
SLC37A2, SLC38A1, SLC44A1, SLC8A1, SLC9A1, SLCO3A1, SLIT3, SMAD3, SMG6, SORBS2, SOX6, SPAG17, SPIRE1, SPOCK1, SPRED2, SPSB1, SPTBN1, SQOR, SRRM1, ST3GAL5, ST6GAL1, STARD13, STAT3, STIM1, STK10,
STK3, STK39, STON2, SUSD4, SVIL, SYN3, SYNE1, SYNE2, SYNJ2, TACC2, TANC1, TANK, TBC1D1, TBC1D10A, TBC1D14, TBCD, TBL1XR1, TCF4, TEAD1, TENM2, TENM4, TET3, TEX2, TEX41, TGFBR3,
THADA, THSD7B, TIAM1, TIAM2, TJP2, TKT, TLE3, TLN2, TMC1, TMCC3, TMCO1, TNC, TNIP1, TNS1, TNS3, TOM1L2, TP63, TPD52L1, TPRG1, TRAPPC9, TRIM2, TRIM29, TRIO, TSNARE1, TSPAN14,
TSPAN5, TTC7A, TTLL5, TULP4, UBASH3B, UBE2H, UTRN, VAV3, VPS13D, WDR64, WWC1, XXYLT1, XYLT1, ZBTB16, ZBTB7C, ZDHHC14, ZMIZ1, ZNF365, ZNF385B, ZPLD1
